Pathway: Famotidine Action Pathway
Species: Rattus norvegicus
Database: SMPDB, Enrichment Map gene sets
Identifier: SMP0000231
Note: members projected from human orthologs

Genes (9):
Ca1, Clic2, Gast, Atp4a, Atp4b, Sstr4, Cckbr, Chrm3, Sst
